microRNA set: GO0045618 positive regulation of keratinocyte differentiation
Species: Mus musculus
Database: miEAA, miRWalk GO mature

microRNAs (4):
mmu-miR-34a-5p, mmu-miR-146a-5p, mmu-miR-301b-3p, mmu-miR-298-5p
